GNF-Pf-4325 CTD 00005408
Homo sapiens, Enrichr library DSigDB

Set type: genes related to a drug: targets, kinase assay hits, perturbation signatures and literature links
Resource: http://tanlab.ucdenver.edu/DSigDB/DSigDBv1.0/

Genes (88):
ADRB2, AGO2, AHR, ATAD5, ATF1, ATF2, ATF3, BACH2, BCL2L11, BID, CASP3, CASP6, CASP8, CASP9, CAV1, CCL2, CCL4, CCL5, CD55, CD69, CFTR, CREB1, CREBBP, CXCL1, CXCL8,
CYP1A1, CYP2B6, DDIT3, DUSP6, EIF4E, ELK1, EPAS1, EVI2A, FAS, FOS, FOSB, HIF1A, IDH1, IGF1, IL1B, IL6R, JUN, JUND, MAFF, MAP3K20, MAPK1, MAPK10, MAPK14, MAPK3, MAPK8,
MAPK9, MDM2, MDM4, MITF, MKNK1, MRPS30, MYC, NCOA1, NCOA2, NCOA3, NFE2L2, NLRP3, NOD2, NR1I3, NR2E3, NR2F2, NR5A1, NR5A2, PAX8, PMAIP1, PRNP, RHOH, RIPK2, RNY1, RNY3,
RNY4, RNY5, RORA, RXRA, SMAD3, SRF, STK33, TDP1, TNF, TNFRSF10B, TNFSF9, USP30, VEGFA
